Set: r3 part of trigeminal transition zone
Species: Mus musculus (genes given as human orthologs)
Database: Harmonizome dataset Allen Brain Atlas Adult Mouse Brain Tissue Gene Expression Profiles
Set type: tissue
Association: gene-tissue associations by differential expression of gene across tissues
Measurement: gene expression by in situ hybridization

High expression (927):
MSANTD1, HBP1, PCDHGB5, TRAPPC3, BRICD5, GLRX, CYB5R2, MRPL37, EMID1, GTPBP3, LMBRD1, RABGEF1, MMS22L, LMOD2, SNRNP48, ZMYM1, ZNF654, FBLN7, COPS9, ARFGEF2, TSEN15, CPM, GPAA1, RHOBTB1, HCCS,
MYDGF, UFM1, MEGF11, PPP2R5E, IQCF5, COQ6, TAL2, TEX30, RUVBL1, SLC38A9, MRPL16, TMEM238, NOL9, CLEC4A, OSCP1, FRAT2, GEMIN7, S100A3, AP1M1, SKA2, TGFBRAP1, ARMC6, PTPMT1, MTREX, ZNF212,
P2RY2, TSC22D2, C2CD3, SUPT4H1, IVD, FCAMR, ERICH1, RNF8, EAF1, B4GALNT3, EIF1AD, ARIH2, IDUA, SPR, INTS2, NACC2, SYT3, NR1I3, DAXX, GARIN2, RBM12, ZC3H12C, TAF3, TICRR, FCHSD2,
LMAN2, ERI2, PHOSPHO1, RAMAC, COASY, NIT1, C1orf216, HMGXB4, PLCD4, CHCHD7, PAQR9, SCRT1, ASAH2, GSR, ADAMTS14, MTF2, CMPK2, EIF4E, PTCD3, FBXL15, CFAP53, TYW1, ADAMTSL3, HHATL, COLEC10,
IREB2, MGAT3, F9, UBE2C, DNAJC18, ECI2, NOTO, MAFB, POLG2, L3MBTL4, BLVRA, TMEM132C, GPR39, KCNQ4, ANKRD16, IFT70B, SNRNP25, TNFSF13B, CSNK1D, BCO1, ZNF274, PRPS2, PTHLH, RRP36, PGAP6,
SLC45A4, C1orf159, PGLS, SF3B4, PFN3, LYSMD2, FERMT3, TAF6L, SURF2, ECSCR, GLUD1, H2AZ1, RNF208, EP400, XPO4, CITED2, PLGRKT, ULK1, PGS1, CGRRF1, ZC3HC1, KCNK15, NOP53, SARM1, CCDC85B,
MTA3, HAS3, MYH4, ATP5MF, RFTN2, CARD9, BAZ2A, DUSP12, GGH, NEK4, HAUS3, GEN1, PKN3, PSTK, TMEM216, PKLR, BLNK, NECTIN4, PARVA, DNAJB14, TRPM2, ABCC10, WNT11, PI4K2A, NSMCE2,
PMS2, TRABD, PEDS1, ATG5, PSMD5, LAMTOR4, NAALAD2, PHOX2B, TBC1D15, TMEM242, TANGO2, REEP4, KPNA4, AP5Z1, RANBP3, SDF2, KCNA1, NHLRC3, DHX38, ELMOD3, GJB5, ADAMTS15, ASB13, UBXN2A, SPTA1,
BCL7B, UEVLD, PUM1, LRIG2, MAEA, PDE12, PALS1, CNTNAP1, TNFRSF13B, TRIM71, FBXO40, RGS13, SAMD4A, ESYT1, UVRAG, PAQR4, RECQL, ELP5, MOB2, CRACR2B, EBAG9, CYB5B, NFS1, CSAD, BRCC3,
OSBPL6, HSPB2, HGSNAT, TRIAP1, TRADD, LMNTD2, ZBTB11, ZNF605, MRPL47, ODAD3, TTC23, ZZZ3, PIP4K2A, MISP, TMEM207, APEX1, PHTF1, RRN3, PIGH, ZMAT1, ITGA9, ARHGAP9, SPRTN, SPIRE2, TUFT1,
ATXN2, PRMT9, TBC1D31, THOC1, PFDN1, SHARPIN, ZNF566, SARNP, ZFP62, TTLL1, ZNF454, TCHP, DMAP1, PSTPIP2, RAC1, HAPLN1, ZBBX, RTP4, RNASE6, FCER1A, MAPK6, KCNAB3, RABL2A, MIPOL1, SPIRE1,
CGNL1, JMY, SPICE1, GNPDA1, TDP2, MYADML2, LILRA5, SSTR3, NOM1, ITGA2, CFAP20, CXCR6, MFSD2B, TTC21B, WDR19, NCAPH2, LRP3, CCSER2, UBR7, NAA30, HSDL1, PRCP, SYNCRIP, INA, PAIP2,
SMC1A, ASXL2, ZDHHC3, RPL7A, PRPF6, C6orf47, AK8, MED28, CDC25A, CST9L, USP42, EPB41L3, KRT26, TNK2, CDCA7, C6orf163, MED20, RNASEH2B, CCDC191, GPN1, RHBDD3, ISG20L2, DOK7, SELENOT, PPP1R3F,
MTHFD1L, UFD1, ABHD17A, NCOA7, ACTRT2, ACTBL2, BACC1, TAF1A, NUDT4, MRPL27, CLTA, NAP1L2, ORC1, SLC9A1, HNRNPH2, SERPINE1, CMC1, MTAP, KAZALD1, STIP1, SLC10A7, ZSWIM8, MUM1, MBNL1, SCO1,
RBAK, VIPR2, ENTPD7, RENBP, LRRD1, BNIP3, DDX56, RAD1, MRPS2, MRPS12, CTIF, ABCF2, TFDP2, TRIM37, PDRG1, TRAF3IP3, ACP7, MUCL3, LRRC8E, DYNC1I1, ANKIB1, FBN2, GSC, LGI2, PRR29,
GPCPD1, TMEM213, LSG1, ORAI3, CSTPP1, CELSR2, ADCY4, PRRT3, DPP4, G3BP2, CAVIN3, PIK3C3, B3GALT5, NCK1, AARS1, GRAMD1B, CBX4, TLX1, ZFYVE9, SCRN2, PEX16, ANKRD26, MBNL3, HAPLN4, TRMT10B,
DAD1, C2CD2, HAGHL, PLLP, MRAP2, ACBD7, SSRP1, LRP12, CPVL, COQ10A, TRNAU1AP, PC, FLYWCH1, CLMB, CLIC5, AGBL4, G6PC2, GOLPH3, CCR7, ANGEL1, KRT222, ITGB1BP2, ZNF296, CST8, TSSK1B,
USP25, CTNNAL1, GANC, EVI2A, MID1IP1, LRRIQ1, FGF12, NSUN3, AP5S1, EML4, NDUFV1, RNF157, SMYD4, POC5, SUN5, H1-6, CEP290, IFT88, FKBP14, BEST2, GPANK1, SLA2, XAF1, SCN4B, VASH2,
FLT4, CALHM4, GTPBP10, SLC25A33, C1orf116, BET1L, THG1L, AIFM1, CTR9, PEMT, MRPL45, FBXO33, AKAP6, GP1BA, TSLIG3C, MED4, AKT1, BLTP3A, C5AR1, PEX5L, KLF8, BCL2L15, ATP5MG, SEM1, TFAP2A,
CCDC102A, SPATA6, PPIG, CAMK2G, BRS3, NKIRAS2, SVIP, TAF4B, TREX2, DDX42, SCAMP1, IHH, GABRA3, STX8, DAPK3, NUP54, FUNDC1, DMRT3, COPG1, BNIP1, NUDT5, TEKT4, UGT2A3, TXK, TSEN2,
NDUFB3, ATP8A2, FAM120A, FAF1, BPIFC, CLIC3, ORC5, CPLANE2, NSD1, FOXR2, ATMIN, TLR7, NOL12, YWHAQ, LRIF1, KCTD15, ZYG11A, CCDC70, C9orf50, ZNF646, BRF2, KIF3A, AGK, PIGZ, P2RX6,
R3HDML, SEC13, HDX, TLCD3B, ABCB9, CCR3, WDTC1, KLHL6, LEPROTL1, TIMM8B, ZNF266, DENND6A, ITGB3BP, CDKN2AIP, SMIM8, ZNF366, LGMN, HERC2, MRPL46, DHDDS, ZNF471, KLHL40, SSTR5, DFFA, TSGA10IP,
FTSJ1, LRP2BP, ABCA5, SIGLEC1, ANKRD13C, CLGN, PLAU, LIN28A, CBLC, AP2M1, PLS1, DQX1, TTI2, SERINC5, CRYBA2, WNK4, TCF15, EEFSEC, BCAS1, FBXW5, SRPRA, FZD9, MMRN2, FNTA, CACNG7,
GUSB, MIX23, TOGARAM1, FEZ1, DIAPH1, SPA17, DIPK1B, TBX15, DIS3L, SFMBT2, ATP6V0A1, PRPF4, LMTK1, LITAF, SAXO6, ST3GAL6, DHX57, DDX19B, ZCWPW2, EIF2AK1, DDA1, TSPO2, ST6GALNAC4, GRK2, DPYS,
NABP1, POLRMT, GMPPA, ROBO1, UBAP1, DCAF10, KCNJ13, AMDHD2, LDAH, HAPSTR1, SSPN, NKPD1, SIK3, MAP7D2, IL17D, CXCL12, H2AJ, PAX8, DNAJC8, LTV1, POLR2J, CCDC120, M6PR, HABP4, TOR1B,
ARHGEF6, ACBD6, INKA1, DHX16, TIMM8A, WAC, YEATS2, CCT8L2, GALK2, TCAIM, WDR72, NUP85, RAB10, TGFBR2, TMEM101, PRELID3A, CITED1, VSNL1, SKP1, ZNF770, MTHFD1, GPR18, C19orf25, CREB1, LRRC24,
PRR5L, BCL6B, THBS2, TOMM34, RESP18, C3orf62, SLITRK5, RIOK2, MEP1B, MYOM2, ZFTA, NARF, FMO5, KHK, ATP2C1, RNF216, USP51, MARCHF9, TNFAIP8, SYDE1, SEC23A, IL33, INCA1, MAP3K13, SLC25A46,
TNS4, NOL8, TRNP1, DPYSL3, GLP2R, UBE2E1, RBM48, EPC2, NKAPL, RPGRIP1L, PCYT1B, TRNT1, ESRP2, CSRNP1, PSMD14, SNAP25, KANK4, TLE5, UQCRHL, FGF18, TPRA1, CAPZB, CHD6, TIMM10B, PLA2G12A,
GNRHR, FHIP2A, C18orf54, CPA6, HNRNPUL2, GLYAT, CTSB, KCNMB3, MRTO4, KCNA2, HNF1B, NUDT19, HELQ, CKLF, WDR59, EEF1AKMT1, DPP8, TEAD1, DPEP3, TCEAL5, EIF5A2, DDX49, GPR84, NDUFC2, FBXO24,
NUP42, POLR1E, HERPUD1, GALNT11, KCTD10, PCDHA12, UBE2V2, RBM8A, SCN1A, MYNN, SLC10A6, AOAH, TPST1, CWF19L2, FAHD1, RAP1GDS1, EIF6, ITGA3, GIMAP1-GIMAP5, ARID1A, PPA2, RHBDL2, LPAR4, CDX4, PPM1A,
PLEKHM2, ZNF449, TSPYL4, PLEKHG6, PCID2, TTC33, SIMC1, ARL1, HMG20B, LAMA5, UNKL, NXPE4, DNLZ, AMOTL2, NDUFB6, POMT1, SZT2, DENND1B, BARX1, SENP5, CAPN2, MARVELD3, COIL, FIGLA, CAMTA1,
MEFV, TMEM50B, ZNF502, SYMPK, APOL2, DDX59, RUNDC3B, DENND5B, TMEM143, PUDP, DDIT4, HDAC2, MECR, ITPKC, SLC39A14, ZNF689, FARSA, NOP56, PDE6D, RAD18, DMC1, PUS7L, ARHGEF11, SEPTIN14, NCBP3,
P2RX4, PPDPF, SIRT4, SLC35E3, TSC22D3, NDUFS6, TRIM45, JKAMP, TMEM33, SLC19A2, PCNX3, PAQR5, OGDHL, BACE1, PCED1A, PSD4, TULP1, APOC2, ABCA3, TSLIG3B, CBX3, IL1A, RALGAPA1, ZNF511, CARD11,
CNDP2, ANK1, CEP295, IKBKG, IDH3A, RASSF5, TBCB, ZC3HAV1, CYREN, LRPPRC, SLC35A3, EDF1, PCGF3, GPHN, MAP1A, GDPGP1, HIBCH, MYO10, HECTD1, HIF1AN, TBC1D5, ZFAND1, PLPP4, TEFM, SLC36A4,
ACSBG1, SLC60A2, RSAD1, IRAK3, ACTB, JAGN1, IFNGR2, ITGB3, GTF2B, RAB28, LAPTM5, SNRPD1, PDE4A, FAM120B, FKBP10, PAN2, ADRA2A, RALGAPA2, ZZEF1, TMEM202, TRIM2, DKK1, PTCD2, MTOR, FKBP7,
ROPN1L, TEAD2, POLR1C, ARL5A, STAC2, BRIX1, FUT7, HDAC1, C5orf47, ATG2A, EPS15L1, PCOLCE2, NCKIPSD, TMEM165, TM4SF1, POM121L2, AMER1, METTL24, NAA10, UBE2F, PLSCR5, FAM8A1, CENATAC, SALL4, UBLCP1,
SPMIP3, RPS6KB1, GBGT1, ITFG1, PROCR, TFPT, TSC1, QRSL1, STX19, MRM1, MYCL, CFAP263, NDUFA3, SPMIP9, COX11, EIF3A, GFI1, FRMD5, CCDC146, E2F6, TRAF2, NR1D2, POLD3, ARSI, KCTD11,
AIMP1, ERCC4

Low expression (658):
HSPA12B, XKR5, POU5F1, COL8A1, FANCD2OS, FOXP4, RGL3, SLC44A5, ZNF354A, KLF6, FADS2, BPIFB2, SUCLG2, SESTD1, TOM1, CPSF6, LDHA, FKBP5, CBLL1, OPN3, SCN3B, MMP16, C6orf15, TXN2, RPL3L,
CARD6, CCND1, LCN10, C10orf71, DAO, PMEPA1, IL20RA, TMEM109, CBY1, PPIC, RSPH3, GUCY1B1, NADK, TMEM38A, COL25A1, TBX3, SUSD1, SYCE3, SNAP29, VSIG8, FBXW4, STAT4, PCCA, TOE1, RCN1,
LRRN2, COL9A3, DUSP2, PGK2, MBD4, DRD1, EBI3, PKD1L2, LTBP1, MCFD2, SDK2, NFKBIL1, FER, LTBR, CCDC180, LXN, FLRT1, C2CD4A, TMEM64, NPAS2, BEX4, RAB3GAP2, FANCB, NFIX, STX12,
UNC5D, ARSJ, PHYH, PDYN, TNFSF4, ZNF790, ZNF711, LHFPL1, CDC6, TLN1, POGLUT2, LCN6, ZFP36L2, SLC25A44, BTBD16, PFN4, STEAP3, SLC13A4, RNF2, RPL30, CCDC97, DAPP1, NAGK, SLC9A5, NPRL3,
BUB3, VRTN, SLC2A13, ALPK3, MTCH1, SH3RF1, PDCD1, TGS1, SERP2, LURAP1, DXO, GLDC, IL16, TMA7, MORN1, IGSF8, MN1, GNAI2, PRPH2, FCGR2B, SFXN3, PXYLP1, CLEC18B, SLC35D1, IFNE,
MCUR1, ACTN1, UPF1, DRC11, ADAM10, DNAH2, CWC22, SSR4, FXYD5, QPRT, TMEM151A, PEX26, PNKP, ZER1, FERRY3, INHBA, TMEM176B, ESS2, RHBDL1, OR1S1, FAM76A, SPEF1, CACNB3, ZNF25, RD3,
AK4, TP73, CDCA4, KLHDC8B, ESYT2, RFX2, LIN9, SYNGAP1, CSNK2A2, DRAM1, MESP2, CELF3, KHSRP, SIM1, IRX1, ARPC3, SHISA9, EEF1B2, PPP1R10, ZNF3, C16orf78, MINDY1, ASCL1, SYNPO, BRIP1,
TLCD2, CADM2, OXGR1, SPINT2, SRSF2, HGH1, SH3BGRL3, ADGB, IP6K2, MAPK4, CPNE2, TDP1, TNFRSF8, PEA15, ENC1, TEX264, CSTA, MYH13, MFGE8, STMND1, SLC39A6, CSHL1, NACC1, DMAC1, TOLLIP,
COPZ2, CDC42EP4, HOXB1, NLRP12, SULF2, C1QTNF2, ID2, VANGL2, FEM1B, CLDN4, PKP4, GLI1, NT5DC3, P2RX2, TMEM164, MED16, ALOX12, CFAP91, RBM34, CPNE5, TMEM47, TAF6, DRC1, SYN2, RPL27A,
NRARP, RANBP1, CPNE8, NDUFA7, SERPINB7, FBXL16, RAB1A, FAM181B, HSF2, ZFP36, GSTM1, SLC1A7, AUTS2, CAMKK2, TSPAN31, GRIA1, RAMP2, SLC30A1, CACNA2D4, KAT8, ANKRD39, GPR179, SLC1A5, GARIN1B, WDR86,
TMEM95, CACNA1D, AICDA, IGSF21, TAPBPL, USP46, EVX1, ABHD14A, ZDHHC22, CGREF1, MON1B, CCDC34, HPCAL4, GPR142, ZW10, PPP1R9A, MYCBP, AK7, ALG9, UGT1A1, SAP30BP, ANKS4B, MORN5, FKRP, C4orf36,
C1orf21, SEPHS1, NNAT, PHRF1, THEMIS, FXYD1, ADCY5, HRH3, PSMB10, ANKRD52, CIMIP2B, ALG10, ARL15, CEL, CABP5, PHF13, CDH11, TBC1D21, KRABD3, CPNE7, TESK1, ERCC1, MAGT1, NELL2, GPC3,
GAPT, TNR, BORCS6, IL4R, MLIP, TFAP2D, RCOR2, CYYR1, CFAP44, MMS19, RPS6KA6, MRGPRG, GLCE, PPEF1, ESF1, FOS, COPZ1, KLHL3, RNF212, CELF4, CLINT1, ZNF286A, STX5, DCTN3, TMEM236,
MTA1, NOS3, TMEM229A, SLC16A2, TPH2, EHHADH, FASTKD5, C16orf86, DOCK11, NIN, PLEKHM1, SENP2, TMEM119, PAXX, NEURL4, LARS2, CXCR4, PTPRN2, CDH9, ZC2HC1B, TSPAN11, MYBPC3, CASR, STON1, LRRC8D,
KCNA4, SLC1A3, COL2A1, RGS8, AMT, HNRNPC, ACKR2, KCNMA1, STK32B, TRIM8, HCAR1, JPH4, DBN1, PLCB3, MAP3K2, STOML3, BCL11A, RRP15, PDZRN4, ZFP36L1, PSME3IP1, MBD6, USP50, NLRC5, HYAL1,
FAM117B, NBEA, SPEN, CD2AP, POSTN, MINAR2, CBX7, BOLL, BNIP5, SLC25A35, CDYL2, GPAT2, OTOG, SEMA3G, TTLL6, PKD1L3, IGFALS, GRK1, RCVRN, CD180, TSPAN15, TSPOAP1, COL4A1, FAM161A, CASP7,
EIF4ENIF1, IGF2R, STUM, NUBP2, PITX3, C2CD4C, AGO1, THBD, ASTN1, HDGFL2, OCIAD2, SMPD1, RREB1, SLC35F1, RPL19, CCDC8, PRPF18, NHERF4, GAS7, GRIK5, NDUFB10, SRD5A1, KCNMB4, ZDHHC11, FYB1,
PTPN4, HOXA10, GRN, TMEM179B, IQCK, RMDN3, CPN1, TMEM273, SLC16A7, SLC6A7, ZDHHC23, SRD5A2, ADGRV1, AVPR2, MEX3D, MLF1, MAN1A2, CRYM, PPP1R2, CASP2, CCDC90B, HIPK2, UBE2Z, SARAF, EN1,
DNAL4, OXLD1, SHISA2, TWF2, PHEX, IFT27, C12orf56, SH3BGRL, FZD4, OSBP, TMEM200A, GSAP, TMEM107, ABCB4, BCAR3, NEK8, NFIA, MPV17, EPS15, SMG7, SEC61B, BCL9, NOL4L, REG3G, TSSC4,
C1orf50, PIK3C2G, ANKS3, RNF215, RGL1, ADH5, CAND2, DNAI3, RNASE2, ID3, LINGO2, TRMT9B, C2orf81, LAMB1, WNT9A, TMEM212, PTK2B, MYO1B, RAI14, PCSK4, CACNA2D1, ITM2C, SLC22A15, LIMD1, OR10Q1,
NR2C2, GNRH1, CELSR1, MMP21, TEX38, PBXIP1, SPOCK3, ADARB2, TNFSF18, PCDHGA3, TFAP2C, TSPAN10, LENG1, PRXL2A, TAB1, KCND3, MARCHF10, NOBOX, YIPF5, ZNF687, APEX2, GATA6, EDC4, CXADR, LSR,
STOM, GADD45G, MC3R, ANKRD6, PPP1R14C, UBE2K, MDFI, GAS2L1, GORASP2, SOX12, TRUB1, AMER3, EFCC1, SLC66A2, TMEM201, PLEKHM3, TOX4, CNOT9, C14orf119, PRMT2, TIAL1, STXBP2, MS4A7, C1orf115, BOC,
P4HA1, C5orf34, VLDLR, RAB11FIP3, KCNQ5, DCTN4, FXR1, LRRK2, NET1, LRRC15, PKN2, TRMT1, WDR73, TRIM27, AMIGO2, PNRC2, RFC5, SYVN1, TMEM132D, FRMPD4, LRRC41, MZF1, HELZ, AMMECR1L, CTSG,
KIF23, B3GNT2, PIGC, MAP3K19, MYOD1, RIMOC1, TET2, RPS10, MAJIN, COMMD2, FBXL7, GEMIN4, POLB, WNT16, FJX1, RRAS2, FOSB, ME3, FLII, EGR3, CDC73, TMEM204, SGSM2, TCP11L2, CFAP100,
BRD10, ITGAE, NEUROG2, GJA5, TRIM7, CFAP251, AADACL4, CNIH2, RPP25, WIPI2, KLRB1, FXYD6, GZMA, TMED9, JUNB, B3GALT4, GTF3A, TMEM74, LCN12, RPL7L1, TMEM253, NPEPL1, TBC1D1, ARFGAP2, AEBP1,
OR51D1, LGR6, SMAP1, SLC23A3, ZDHHC7, UBTD2, DZIP1L, SPN, AMZ1, ZNF319, CTTNBP2NL, CERS4, OSBPL3, PPRC1, CTBP1, USP28, MED13, AGAP1, PITPNM3, NOD2, CDK5RAP1, NLGN2, ZC3H12B, ADAMTSL1, XRN2,
CTRC, MSX1, DNASE1L3, RIPPLY2, HAUS2, HFM1, CPSF7, GDPD4
